# ZSCAN22 (zinc finger and SCAN domain containing 22)

Organism: Homo sapiens
Source: ChEA3, Enrichr query co-occurrence library
Content: the 300 genes that most often appear with the factor in gene lists submitted for enrichment analysis

Co-occurring genes (298):
NCOA3, EGR1, HOOK2, FEM1C, BHLHE40, HHAT, LRIG1, PXDN, CELSR1, SRCAP, FOS, CTDSP2, FANCA, KLF6, DDIT4, PDPK1, MELTF, DNPEP, JUN, CDKN1A, POLR1G, ITM2C, BTG2, NAPSA, ID1,
MRTFA, ZFHX3, POLR1B, MYC, CHD6, HOOK1, CCND1, PTP4A3, PRNP, GDF15, FOSL2, MKNK2, GNPDA1, ATF3, TRIM28, AURKB, PLPPR3, DUSP12, TRAF3, SOX4, DUSP5, GADD45B, DDR2, KLF4, PGAP3,
MRPS7, ABCB1, ZFP36L2, NR4A1, PIGU, FZD9, ANKRD52, PDE4DIP, KDM6B, JUNB, DPYSL2, PKN1, FOXO3, ZBTB7A, NAV1, CISD2, SGK3, CIC, SLC1A5, ID2, DUSP6, ID3, TTYH3, KLF13, ZFP36L1,
FKBP5, FLNB, FGFR1, LDLR, PITRM1, TXNIP, NFIC, TNS3, RHOB, TSC22D1, EFNA2, COLEC11, CCND2, GATD3, JUND, ARID1A, ZBTB40, DUSP4, CITED2, FASN, SMAD7, TINAGL1, ZFP36, PLEKHG2, ARID5B,
MNT, DNMT3A, HNRNPU, PFKFB3, LPAR1, HSPH1, IER2, BCL9L, LCOR, MIDN, ABR, RREB1, KHSRP, ARRDC3, MYO18A, ZBTB20, SMIM29, BCOR, HSP90AA1, AGO2, BCL3, THBS1, LENG8, BACH2, SESN2,
DLEC1, TNRC6C, TOB1, CIRBP, JAG1, ACTB, IRF2BP2, ELOVL6, FOXK1, ENC1, ARID3A, RARA, SOX12, SPEN, TET3, IRS2, HSPA8, ZMIZ1, NCOR2, GSE1, PER2, NOL6, FOSB, HOOK3, ETS1,
KCNH4, SGK1, VEGFA, CRTC2, SPHK2, BAZ2A, JARID2, CHD7, TRIB1, PPRC1, ENAH, ZMYND8, RALGDS, ST3GAL1, BCL6, EPHA2, NR4A2, MAFB, FBXO46, SERTAD1, MEF2D, SLC20A1, MLXIP, SFXN3, SLC2A1,
PIM3, SPRED1, PRKCSH, XYLT1, ANK1, NFIX, ARRDC2, RUNX1, NAV2, NR2F2, KLF2, TNFRSF12A, ZKSCAN1, RXRA, KLF7, CPNE1, VSIG2, MLF2, ZNF8, EFNB2, E2F2, CREBBP, BCL2L11, KCTD15, RNASE12,
PHF12, PLK2, TNRC6B, PLEC, EP300, ETV5, LPIN1, PPP1R15B, DST, NABP1, MRPL41, CHAC1, CREB5, SETD1A, DLG5, PPP1R15A, IER5, BCL9, KMT2B, TPM1, NR1D1, EGR3, TGIF1, AHNAK, SERPINB8,
ASXL1, CDK6, IRAK2, DHX8, PLXND1, SPATA13, KLF10, CRY2, BCAT1, KCTD21, BANP, FADS1, HMGA1, SEMA4B, CNNM3, GSK3A, DUSP7, ETV1, PTCH1, FOXP4, CEMIP2, DAPK1, EPRS1, GATAD2A, IRF1,
PIK3R1, TRPS1, SREBF2, BRIP1, MLLT1, EEF2K, NR5A1, HECA, AHDC1, MYADM, ZBTB45, AKAP12, BCL2, STK35, NFIA, ZNF462, PHACTR4, IGF1R, PLEKHO2, PGF, KAT6B, NFKBIE, PPARGC1B, FAM53C, CXXC5,
CCN2, KDM4B, NFIB, MARCKSL1, AKAP13, PRKD2, INSR, POPDC1, XBP1P1, CDC6, TOB2, NEURL1B, KLF9, DHX15, DAB2IP, E2F1, DHRS3, SLC2A3, FXYD5, PDE4A, NFIL3, SLC43A2, FAM53B
